# arrest of spermatogenesis

Organism: Mus musculus
Source: Mouse Genome Informatics, Mammalian Phenotype annotations of single-gene genotypes

block of the process by which spermatogonial stem cells divide and differentiate into spermatozoa

Genes whose perturbation gives this phenotype (114):
- Adra1b (adrenergic receptor, alpha 1b): Adra1b<tm1Cta>/Adra1b<tm1Cta> PMID:17951539
- Aff4 (AF4/FMR2 family, member 4): Aff4<tm1Nosa>/Aff4<tm1Nosa> PMID:16024815
- Ak7 (adenylate kinase 7): Ak7<Gt(OST434404)Lex>/Ak7<Gt(OST434404)Lex> PMID:21746835
- Akap9 (A kinase anchor protein 9): Akap9<repro12>/Akap9<repro12> PMID:23608191; Akap9<mei2-5>/Akap9<repro12> PMID:23608191
- Ankrd31 (ankyrin repeat domain 31): Ankrd31<em1Sky>/Ankrd31<em1Sky> PMID:31003867
- Ar (androgen receptor): Ar<tm1.1Jdz>/Y PMID:16326839; Ar<tm1.1Chc>/Y PMID:15107499
- Arid5b (AT-rich interaction domain 5B): Arid5b<tm1Pjh>/Arid5b<tm1Pjh> PMID:11483573
- Asz1 (ankyrin repeat, SAM and basic leucine zipper domain containing 1): Asz1<tm1Zuk>/Asz1<tm1Zuk> PMID:19730684
- Atm (ataxia telangiectasia mutated): Atm<tm1Awb>/Atm<tm1Awb> PMID:8689683
- Bard1 (BRCA1 associated RING domain 1): Bard1<tm1.1Rjbr>/Bard1<tm1.1Rjbr> PMID:30244837; Bard1<tm2.1Rjbr>/Bard1<tm2.1Rjbr> PMID:30244837
- Bax (BCL2-associated X protein): Bax<tm1Sjk>/Bax<tm1Sjk> PMID:7569956
- Boll (boule homolog, RNA binding protein): Boll<tm1Eyx>/Boll<tm1Eyx> PMID:20335278
- Brca1 (breast cancer 1, early onset): Brca1<tm2Arge>/Brca1<tm2Arge> PMID:11358863; Brca1<tm3.1Rjbr>/Brca1<tm3.1Rjbr> PMID:22034435
- Brd7 (bromodomain containing 7): Brd7<tm1.2Ligy>/Brd7<tm1.2Ligy> PMID:26878912
- Brme1 (break repair meiotic recombinase recruitment factor 1): Brme1<em1Amp>/Brme1<em1Amp> PMID:32845237
- Bsg (basigin): Bsg<tm1Tmu>/Bsg<tm1Tmu> PMID:23727514
- Btbd18 (BTB domain containing 18): Btbd18<tm1Dean>/Btbd18<tm1Dean> PMID:28292424
- Cadm1 (cell adhesion molecule 1): Cadm1<tm1.2Brd>/Cadm1<tm1.2Brd> PMID:16611999; Cadm1<tm1Mrkm>/Cadm1<tm1Mrkm> PMID:16612000
- Camk4 (calcium/calmodulin-dependent protein kinase IV): Camk4<tm1Arm>/Camk4<tm1Arm> PMID:10932193
- Ccna1 (cyclin A1): Ccna1<tm1Djw>/Ccna1<tm1Djw> PMID:9843212; Ccna1<tm1Coll>/Ccna1<tm1Coll> PMID:15047941; Ccna1<tm1Coll>/Ccna1<+> PMID:15047941
- Celf1 (CUGBP, Elav-like family member 1): Celf1<tm1Cba>/Celf1<tm1Cba> PMID:17130239
- Cib1 (calcium and integrin binding 1): Cib1<tm1Prse>/Cib1<tm1Prse> PMID:16982698
- Clpp (caseinolytic mitochondrial matrix peptidase proteolytic subunit): Clpp<Gt(IST11134F10)Tigm>/Clpp<Gt(IST11134F10)Tigm> PMID:23851121; Clpp<Gt(IST13563G11)Tigm>/Clpp<Gt(IST13563G11)Tigm> PMID:23851121
- Crem (cAMP responsive element modulator): Crem<tm1Saco>/Crem<tm1Saco> PMID:8600390; Crem<tm1Saco>/Crem<tm1Saco> PMID:14757819
- crsp (cryptorchidism with white spotting, deletion region): crsp/crsp PMID:11353515
- Dazap1 (DAZ associated protein 1): Dazap1<tm1Pyen>/Dazap1<tm1Pyen> PMID:18669443
- Dazl (deleted in azoospermia-like): Dazl<tm1Hjc>/Dazl<tm1Hjc> PMID:11514340
- Ddx25 (DEAD box helicase 25): Ddx25<tm1Mld>/Ddx25<tm1Mld> PMID:15096601
- Dhh (desert hedgehog): Dhh<tm1Amc>/Dhh<tm1Amc> PMID:8805249
- Dmrtb1 (DMRT-like family B with proline-rich C-terminal, 1): Dmrtb1<tm1.1Zark>/Dmrtb1<tm1.1Zark> PMID:25249458
- Dynlt2a1 (dynein light chain Tctex-type 2A1): Dynlt2a1<tm1June>/Dynlt2a1<tm1June> PMID:19778998
- Elovl2 (ELOVL fatty acid elongase 2): Elovl2<tm1Jaco>/Elovl2<tm1Jaco> PMID:21106902
- Fancc (Fanconi anemia, complementation group C): Fancc<tm1Mab>/Fancc<tm1Mab> PMID:8630504
- Far1 (fatty acyl CoA reductase 1): Far1<em1(IMPC)Wtsi>/Far1<em1(IMPC)Wtsi> PMID:37039784
- Fndc3a (fibronectin type III domain containing 3A): Fndc3a<sys>/Fndc3a<sys> PMID:1759682
- Gal3st1 (galactose-3-O-sulfotransferase 1): Gal3st1<tm1Kho>/Gal3st1<tm1Kho> PMID:11917099
- Gnrhr (gonadotropin releasing hormone receptor): Gnrhr<hh>/Gnrhr<hh> PMID:22918878
- Herc4 (hect domain and RLD 4): Herc4<Gt(RRH224)Byg>/Herc4<Gt(RRH224)Byg> PMID:17967448
- Hook1 (hook microtubule tethering protein 1): Hook1<azh>/Hook1<azh> PMID:12075009
- Hormad1 (HORMA domain containing 1): Hormad1<tm1Atot>/Hormad1<tm1Atot> PMID:21478856; Hormad1<tm1.2Atot>/Hormad1<tm1.2Atot> PMID:21478856
- Hormad2 (HORMA domain containing 2): Hormad2<tm1Atot>/Hormad2<tm1Atot> PMID:22549958; Hormad2<tm1.2Atot>/Hormad2<tm1.2Atot> PMID:22549958
- Hsf2bp (heat shock transcription factor 2 binding protein): Hsf2bp<em2Amp>/Hsf2bp<em2Amp> PMID:32845237; Hsf2bp<em1Amp>/Hsf2bp<em1Amp> PMID:32845237
- Hsf5 (heat shock transcription factor family member 5): Hsf5<em1Asla>/Hsf5<em1Asla> PMID:37206036
- Hspa2 (heat shock protein family A (Hsp70) member 2): Hspa2<tm1Dix>/Hspa2<tm1Dix> PMID:8622925
- Hspbp1 (HSPA (heat shock 70kDa) binding protein, cytoplasmic cochaperone 1): Hspbp1<tm1Jhoh>/Hspbp1<tm1Jhoh> PMID:24899640
- inft4: inft4/inft4 PMID:12955145
- inft8: inft8/inft8 PMID:12955145
- inft9: inft9/inft9 PMID:12955145
- Jam3 (junction adhesion molecule 3): Jam3<tm1Rha>/Jam3<tm1Rha> PMID:15372036
- Kiss1r (KISS1 receptor): Kiss1r<tm1Coll>/Kiss1r<tm1Coll> PMID:14573733; Kiss1r<tm1.1Lex>/Kiss1r<tm1.1Lex> PMID:22067321
- Kit (Kit proto-oncogene receptor tyrosine kinase): Kit<tm1Hntr>/Kit<tm1Hntr> PMID:10655061; Kit<Wads>/Kit<Wads> PMID:15731517; Kit<tm1.1Bsm>/Kit<tm1.1Bsm> PMID:10716931; 1 more
- Klhl10 (kelch-like 10): Klhl10<tm1Zuk>/Klhl10<+> PMID:15136734
- Lhb (luteinizing hormone beta): Lhb<tm1Kmr>/Lhb<tm1Kmr> PMID:15569941
- Lhcgr (luteinizing hormone/choriogonadotropin receptor): Lhcgr<tm1Hht>/Lhcgr<tm1Hht> PMID:11145748; Lhcgr<tm1Zmlei>/Lhcgr<tm1Zmlei> PMID:11145749
- Lmtk2 (lemur tyrosine kinase 2): Lmtk2<tm1Tya>/Lmtk2<tm1Tya> PMID:17158803
- Mad2l2 (MAD2 mitotic arrest deficient-like 2): Mad2l2<repro22>/Mad2l2<repro22>
- Meig1 (meiosis expressed gene 1): Meig1<tm1.2Zzha>/Meig1<tm1.2Zzha> PMID:19805151
- Meiob (meiosis specific with OB domains): Meiob<tm1.1Ics>/Meiob<tm1.1Ics> PMID:24068956
- Mybl1 (Myb proto-oncogene like 1): Mybl1<tm1Epr>/Mybl1<tm1Epr> PMID:9109487
- Nme5 (NME/NM23 family member 5): Nme5<tm1Lex>/Nme5<tm1Lex> PMID:21746835
- Npc1 (NPC intracellular cholesterol transporter 1): Npc1<m1N>/Npc1<m1N> PMID:16850391
- Nutm1 (NUT midline carcinoma, family member 1): Nutm1<tm1Ger>/Nutm1<tm1Ger> PMID:30257209
- Otx1 (orthodenticle homeobox 1): Otx1<tm1Asim>/Otx1<tm1Asim> PMID:9477321
- Pafah1b2 (platelet-activating factor acetylhydrolase, isoform 1b, subunit 2): Pafah1b2<Gt(Betageo)1Cla>/Pafah1b2<Gt(Betageo)1Cla> PMID:12775763
- Pank2 (pantothenate kinase 2): Pank2<tm1Jgt>/Pank2<tm1Jgt> PMID:15525657
- Papolb (poly (A) polymerase beta (testis specific)): Papolb<tm1Tba>/Papolb<tm1Tba> PMID:12471261
- Patz1 (POZ (BTB) and AT hook containing zinc finger 1): Patz1<tm1Pchi>/Patz1<tm1Pchi> PMID:18241078
- Pax8 (paired box 8): Pax8<tm1Pgr>/Pax8<tm1Pgr> PMID:17210747
- Pdgfa (platelet derived growth factor, alpha): Pdgfa<tm1Cbet>/Pdgfa<tm1Cbet> PMID:14522834
- Piwil1 (piwi-like RNA-mediated gene silencing 1): Piwil1<tm1.2Embrp>/Piwil1<tm1.2Embrp> PMID:22121019; Piwil1<tm1.1Embrp>/Piwil1<tm1.2Embrp> PMID:22121019
- Pnldc1 (poly(A)-specific ribonuclease (PARN)-like domain containing 1): Pnldc1<em1Nkn>/Pnldc1<em1Nkn> PMID:29444933; Pnldc1<em2Nkn>/Pnldc1<em2Nkn> PMID:29444933
- Poc1a (POC1 centriolar protein A): Poc1a<cha>/Poc1a<cha> PMID:15177549
- Rad21l (RAD21-like (S. pombe)): Rad21l<tm1Amp>/Rad21l<tm1Amp> PMID:21743440
- Rad23b (RAD23 homolog B, nucleotide excision repair protein): Rad23b<tm1Gvh>/Rad23b<tm1Gvh> PMID:11809813
- Rbm46 (RNA binding motif protein 46): Rbm46<em1Rpc>/Rbm46<em1Rpc> PMID:36129965
- Rbm5 (RNA binding motif protein 5): Rbm5<sda>/Rbm5<sda>; Rbm5<sda>/Rbm5<sda> PMID:23935508
- Ret (ret proto-oncogene): Ret<tm3.1(RET)Jmi>/Ret<+> PMID:15469971
- Rfx2 (regulatory factor X, 2 (influences HLA class II expression)): Rfx2<tm1Hncs>/Rfx2<tm1Hncs> PMID:26853561
- Rnf17 (ring finger protein 17): Rnf17<tm1Jw>/Rnf17<tm1Jw> PMID:16093322
- Rxfp2 (relaxin/insulin-like family peptide receptor 2): Rxfp2<tm1Aia>/Rxfp2<tm1Aia> PMID:12217959
- Rxrb (retinoid X receptor beta): Rxrb<tm1Ipc>/Rxrb<tm1Ipc> PMID:8557197
- Safb (scaffold attachment factor B): Safb<tm1So>/Safb<tm1So> PMID:15798188
- Scai (suppressor of cancer cell invasion): Scai<tm1b(EUCOMM)Hmgu>/Scai<tm1b(EUCOMM)Hmgu> PMID:27820601
- Septin12 (septin 12): Septin12<tm1.1Plk>/Septin12<+> PMID:19359518
- Sirt1 (sirtuin 1): Sirt1<tm1Mcby>/Sirt1<tm1Mcby> PMID:18987333
- Smc1b (structural maintenance of chromosomes 1B): Smc1b<tm1Jess>/Smc1b<tm2.2Jess> PMID:20817531
- Sohlh2 (spermatogenesis and oogenesis specific basic helix-loop-helix 2): Sohlh2<tm1Fkh>/Sohlh2<tm1Fkh> PMID:18339773
- Sox30 (SRY (sex determining region Y)-box 30): Sox30<em2Hncs>/Sox30<em2Hncs> PMID:29848638
- Spag16 (sperm associated antigen 16): Spag16<tm1Jfs>/Spag16<+> PMID:15328412
- Spag17 (sperm associated antigen 17): Spag17<tm1b(KOMP)Wtsi>/Spag17<tm1b(KOMP)Wtsi> PMID:29690537
- Spata22 (spermatogenesis associated 22): Spata22<repro42>/Spata22<repro42> PMID:22011390; Spata22<tm1a(KOMP)Wtsi>/Spata22<tm1a(KOMP)Wtsi> PMID:28297563
- Spo11 (SPO11 initiator of meiotic double stranded breaks): Spo11<tm1Mjn>/Spo11<tm1Mjn> PMID:11106739; Spo11<tm1Mjn>/Spo11<tm1Mjn> PMID:21478856; Spo11<tm1Bdm>/Spo11<tm1Bdm> PMID:23754961
- Star (steroidogenic acute regulatory protein): Star<tm1Klp>/Star<tm1Klp> PMID:10976923
- Stx2 (syntaxin 2): Stx2<repro34>/Stx2<repro34> PMID:18277055
- Syce3 (synaptonemal complex central element protein 3): Syce3<tm1Rben>/Syce3<tm1Rben> PMID:21637789
- Tbc1d20 (TBC1 domain family, member 20): Tbc1d20<bs>/Tbc1d20<bs> PMID:6863898; Tbc1d20<bs>/Tbc1d20<bs> PMID:14757819
- Tcfl5 (transcription factor-like 5 (basic helix-loop-helix)): Tcfl5<tm1.1Frem>/Tcfl5<tm1.1Frem> PMID:35768632
- Tdrd1 (tudor domain containing 1): Tdrd1<tm1Chum>/Tdrd1<tm1Chum> PMID:17038506
- Tdrd12 (tudor domain containing 12): Tdrd12<repro23>/Tdrd12<repro23> PMID:19897936; Tdrd12<tm1Yam>/Tdrd12<tm1Yam> PMID:24067652
- Tdrd5 (tudor domain containing 5): Tdrd5<tm1Sait>/Tdrd5<tm1Sait> PMID:21383078; Tdrd5<tm1a(EUCOMM)Hmgu>/Tdrd5<tm1a(EUCOMM)Hmgu> PMID:29317670
- Tdrd6 (tudor domain containing 6): Tdrd6<tm1Jess>/Tdrd6<tm1Jess> PMID:19345099; Tdrd6<tm1Chum>/Tdrd6<tm1Chum> PMID:21670278
- Tdrd7 (tudor domain containing 7): Tdrd7<nmf166>/Tdrd7<nmf166> PMID:21436445; Tdrd7<tm1.1Chum>/Tdrd7<tm1.1Chum> PMID:21670278
- Tesmin (testis expressed metallothionein like): Tesmin<em1Osb>/Tesmin<em1Osb> PMID:31916570; Tesmin<em2Qsh>/Tesmin<em2Qsh> PMID:34388164; Tesmin<em1Qsh>/Tesmin<em1Qsh> PMID:34388164
- Tex12 (testis expressed 12): Tex12<tm1Hoog>/Tex12<tm1Hoog> PMID:18611960
- Tsc22d3 (TSC22 domain family, member 3): Tsc22d3<tm1.2Hum>/Y PMID:22571926
- Tssk3 (testis-specific serine kinase 3): Tssk3<em1Amsa>/Tssk3<em1Amsa> PMID:34623009; Tssk3<em2Amsa>/Tssk3<em2Amsa> PMID:34623009; Tssk3<em3Amsa>/Tssk3<em3Amsa> PMID:34623009
- yahsmts: yahsmts/yahsmts
- yahsmts2: yahsmts2/yahsmts2
- yahsmts3: yahsmts3/yahsmts3
- yahsmts4: yahsmts4/yahsmts4
- yahsmts5: yahsmts5/yahsmts5
- yahsmts6: yahsmts6/yahsmts6
- Ybx2 (Y box protein 2): Ybx2<tm1Nbh>/Ybx2<tm1Nbh> PMID:15824319
- Zc3hc1 (zinc finger, C3HC type 1): Zc3hc1<tm1.2Jduy>/Zc3hc1<tm1.2Jduy> PMID:22696294

Further genes annotated to more specific terms (138):
- 1700028K03Rik (RIKEN cDNA 1700028K03 gene)
- 1700102P08Rik (RIKEN cDNA 1700102P08 gene)
- 4930447C04Rik (RIKEN cDNA 4930447C04 gene)
- Adad2 (adenosine deaminase domain containing 2)
- Agfg1 (ArfGAP with FG repeats 1)
- Agpat1 (1-acylglycerol-3-phosphate O-acyltransferase 1)
- Bend2 (BEN domain containing 2)
- Brdt (bromodomain, testis-specific)
- Ccnb1ip1 (cyclin B1 interacting protein 1)
- Cdc14a (CDC14 cell division cycle 14A)
- Cep250 (centrosomal protein 250)
- Cep70 (centrosomal protein 70)
- Cga (glycoprotein hormones, alpha subunit)
- Chd5 (chromodomain helicase DNA binding protein 5)
- Cks2 (CDC28 protein kinase regulatory subunit 2)
- Cnbd2 (cyclic nucleotide binding domain containing 2)
- Cpeb1 (cytoplasmic polyadenylation element binding protein 1)
- Cyp19a1 (cytochrome P450, family 19, subfamily a, polypeptide 1)
- Ddx4 (DEAD box helicase 4)
- Dmc1 (DNA meiotic recombinase 1)
- Dmrtc2 (doublesex and mab-3 related transcription factor like family C2)
- Dnmt3c (DNA methyltransferase 3C)
- Dnmt3l (DNA methyltransferase 3-like)
- Ehd1 (EH-domain containing 1)
- Eif4g3 (eukaryotic translation initiation factor 4 gamma, 3)
- Fads2 (fatty acid desaturase 2)
- Fbxo43 (F-box protein 43)
- Fbxo7 (F-box protein 7)
- Fkbp6 (FK506 binding protein 6)
- Ggnbp2 (gametogenetin binding protein 2)
- Gnpat (glyceronephosphate O-acyltransferase)
- Gnrh1 (gonadotropin releasing hormone 1)
- Gtf2a1 (general transcription factor II A, 1)
- Gtsf1 (gametocyte specific factor 1)
- H2ax (H2A.X variant histone)
- H3f3b (H3.3 histone B)
- Henmt1 (HEN1 methyltransferase homolog 1 (Arabidopsis))
- Hfm1 (helicase for meiosis 1)
- Hsp90aa1 (heat shock protein 90, alpha (cytosolic), class A member 1)
- Hspa4 (heat shock protein family A (Hsp70) member 4)
- Ing2 (inhibitor of growth family, member 2)
- Kash5 (KASH domain containing 5)
- Kctd19 (potassium channel tetramerisation domain containing 19)
- Kif18a (kinesin family member 18A)
- Kl (klotho)
- Lmna (lamin A)
- Lvs (lacking vigorous sperm)
- M1ap (meiosis 1 associated protein)
- Majin (membrane anchored junction protein)
- Map2 (microtubule-associated protein 2)
- Map7 (microtubule-associated protein 7)
- Mcm8 (minichromosome maintenance 8 homologous recombination repair factor)
- Mcm9 (minichromosome maintenance 9 homologous recombination repair factor)
- Mcmdc2 (minichromosome maintenance domain containing 2)
- Mcph1 (microcephaly, primary autosomal recessive 1)
- Mei1 (meiotic double-stranded break formation protein 1)
- mei2-7
- Mei4 (meiotic double-stranded break formation protein 4)
- mei7
- Meikin (meiotic kinetochore factor)
- Meioc (meiosis specific with coiled-coil domain)
- Meiosin (meiosis initiator)
- Mgat2 (mannoside acetylglucosaminyltransferase 2)
- Mir202 (microRNA 202)
- Mlh1 (mutL homolog 1)
- Morc1 (microrchidia 1)
- Morc2b (microrchidia 2B)
- Mov10l1 (Mov10 like RISC complex RNA helicase 1)
- Msh5 (mutS homolog 5)
- Ndc1 (NDC1 transmembrane nucleoporin)
- Nkapl (NFKB activating protein-like)
- Nr2c2 (nuclear receptor subfamily 2, group C, member 2)
- Nxf2 (nuclear RNA export factor 2)
- olt (oligotriche)
- Pafah1b1 (platelet-activating factor acetylhydrolase, isoform 1b, subunit 1)
- Piwil2 (piwi-like RNA-mediated gene silencing 2)
- Piwil4 (piwi-like RNA-mediated gene silencing 4)
- Pld6 (phospholipase D family member 6)
- Pold3 (polymerase (DNA-directed), delta 3, accessory subunit)
- Ppp1cc (protein phosphatase 1 catalytic subunit gamma)
- Ppp2r1b (protein phosphatase 2, regulatory subunit A, beta)
- Prdm9 (PR domain containing 9)
- Prokr2 (prokineticin receptor 2)
- Psma8 (proteasome subunit alpha 8)
- Psmc3ip (proteasome (prosome, macropain) 26S subunit, ATPase 3, interacting protein)
- Rad51ap2 (RAD51 associated protein 2)
- Rad51c (RAD51 paralog C)
- Ranbp9 (RAN binding protein 9)
- Rbmxl2 (RNA binding motif protein, X-linked-like 2)
- Rec8 (REC8 meiotic recombination protein)
- repro14
- repro30
- repro36
- repro46
- Rnf212 (ring finger protein 212)
- Rnf216 (ring finger protein 216)
- Rpl10l (ribosomal protein L10-like)
- Scmh1 (Scm polycomb group homolog 1)
- Setx (senataxin)
- Sgo2a (shugoshin 2A)
- Shcbp1l (Shc SH2-domain binding protein 1-like)
- Shoc1 (shortage in chiasmata 1)
- Siah1a (siah E3 ubiquitin protein ligase 1A)
- Slc19a2 (solute carrier family 19 (thiamine transporter), member 2)
- Slc25a31 (solute carrier family 25 (mitochondrial carrier; adenine nucleotide translocator), member 31)
- Spast (spastin)
- Spata16 (spermatogenesis associated 16)
- Spdya (speedy/RINGO cell cycle regulator family, member A)
- Stra8 (stimulated by retinoic acid gene 8)
- Sun1 (Sad1 and UNC84 domain containing 1)
- Swsap1 (SWIM type zinc finger 7 associated protein 1)
- Syce1 (synaptonemal complex central element protein 1)
- Syce2 (synaptonemal complex central element protein 2)
- Sycp1 (synaptonemal complex protein 1)
- Sycp2 (synaptonemal complex protein 2)
- Sycp3 (synaptonemal complex protein 3)
- t (t-complex)
- Tasp1 (taspase, threonine aspartase 1)
- Tbpl1 (TATA box binding protein-like 1)
- Tdrd9 (tudor domain containing 9)
- Tdrkh (tudor and KH domain containing protein)
- Tent5c (terminal nucleotidyltransferase 5C)
- Terb1 (telomere repeat binding bouquet formation protein 1)
- Terb2 (telomere repeat binding bouquet formation protein 2)
- Tex14 (testis expressed gene 14 intercellular bridge forming factor)
- Tex15 (testis expressed gene 15 meiosis and synapsis associated)
- Tex19.1 (testis expressed gene 19.1)
- Top6bl (TOP6B like initiator of meiotic double strand breaks)
- Topaz1 (testis and ovary specific PAZ domain containing 1)
- Trip13 (thyroid hormone receptor interactor 13)
- Tsn (translin)
- Ubb (ubiquitin B)
- Ubr2 (ubiquitin protein ligase E3 component n-recognin 2)
- Ythdc2 (YTH domain containing 2)
- Zcwpw1 (zinc finger, CW type with PWWP domain 1)
- Zfp541 (zinc finger protein 541)
- Zfp628 (zinc finger protein 628)
- Zmym3 (zinc finger, MYM-type 3)

Identifier: MP:0001155
Parent terms: is a abnormal spermatogenesis
Child terms with annotated genes: arrest of male meiosis (149); arrest of spermiogenesis (27)
